# zymogen granule (GO:0042588)

Organism: Mus musculus
Source: miEAA, GO Annotations indirect mature

microRNAs (8):
- mmu-miR-1a-3p
- mmu-miR-181a-5p
- mmu-miR-451a
- mmu-miR-24-3p
- mmu-miR-34b-5p
- mmu-miR-3074-2-3p
- mmu-miR-3470a
- mmu-miR-340-5p
